Organism: Homo sapiens
Source: ChEA3 tissue library, skin
Content: genes co-expressed with the factor in samples of this tissue

Co-expressed genes (300):
PGBD4 CNR2 PCDHB1 ANKS4B ZNF716 CNDP1 KCNMB1 MS4A10 ZNF527 TRIM72 SLC29A4 ZNF268 C16orf54 PTGIR MIR9-1HG RHD RP5-994D16.11 LLNLF-187D8.1 PDE11A SFI1 ALG14 TBR1 CHST5 RPGRIP1 NUGGC
LRRC74B ZNF26 MTHFD2P1 HNRNPA1P54 RBM22P2 RP11-15G8.1 PAK3 LGI1 RIPPLY3 GDPGP1 EFCAB11 TPH1 ZBTB8B MMACHC CCNB3P1 RP11-503N18.5 AC073065.3 FBXO48 SLC5A5 HIF3A NPFFR1 PPIL6 AFMID CRPPA STK31
SSTR2 CACNA1A HNRNPA1P40 CSF2RA SLC9A4 RP11-113I24.1 ZNF578 NIFKP4 MARVELD3 RP11-354K4.1 MS4A2 TFAP4 XKR4 ZNF333 RP1-296G17.3 NEK5 CYP1A2 RNASEH2B CCDC38 CCDC158 GPLD1 KIAA1210 RP11-680E19.1 PCDHB9 MOGAT3
CTD-2206N4.4 BCORP1 ASGR1 ZNF891 NKAP RP1-34L19.1 PEAK3 SHOX ZNF320 KB-1980E6.2 SAG RP11-93O17.2 RND1 SUZ12P1 BCDIN3D SPATA21 ZNF397 GPALPP1 TLCD2 CD3G PDGFA GPR85 C2orf92 MYOG FUT2
PCNX2 RP11-473P24.2 FFAR2 RP11-44F14.1 EFR3B OPRK1 RP11-484L7.1 KLHL33 PROSER3 WDR31 FAM110D RP11-551L14.4 SULT1A1 DCUN1D3 ERCC4 AC083899.1 SERAC1 RAD51C PLCE1 ZNF506 PPIAL4G RP11-617J18.1 ABC7-42418200C9.1 RSRC1 SLC2A4
KLLN FGF8 RHOXF2B HSP90AB7P CELF4 SYCP3 RP11-43P5.1 U2AF1L4 GPR35 IDO2 RPLP0P2 LRRC37A ZNF200 PIGX FAM178B DPP6 GPR83 SYT12 PPM1N TIPE1 NOX4 CTD-2369P2.10 ZNF66 TRIM41 CTSLP2
RP11-536P16.8 AMER3 ZNF969P PDZD7 RUNDC3A UBTFL9 RP11-1081L13.5 CTD-2245F17.3 SCRG1 OLAH CDKL1 H2ACP1 FGF18 NICN1 MTND5P22 LSM1P2 NENFP3 CTB-83J4.3 BTG4P1 IGKV3OR2-5 IGHVIII-47-1 RP11-677O4.5 USP9YP18 CDY19P RP11-762J3.1
TSPY14P TIAL1 IGLVI-42 CH17-184J24.5 AC114755.2 RP11-373F14.1 CH17-223I5.10 AC007967.2 IGHD2OR15-2A IGHD2OR15-2B KRTAP9-10P UBDP1 RP11-192I24.1 RP11-144A16.5 RP4-655C5.7 TSPY23P KB-1582A10.2 AL135842.1 AC010518.2 IGHVIII-67-3 AC098784.1 RP11-536C10.15 XXBAC-B33L19.10 TSPY16P TSPY24P
ELOCP12 ELOCP6 IGLV3-31 IGHVIII-26-1 DNAJC19P2 RP11-413N13.1 RP11-536C10.17 RP11-586K12.5 RP11-726G23.8 RP11-598G2.1 AL049872.1 REXO1L9P RP11-507A3.1 NUP210P2 LA16C-60G3.5 RP11-373F14.2 IGHVIII-5-1 IGHVIII-25-1 RP11-468N14.8 AC010518.3 CTD-3216D2.4 CTD-2057D4.2 AC006445.1 WI2-2221J1.1 ELOCP10
ELOCP34 RP11-1437A8.2 NMTRS-TGA3-1 RP11-529J17.5 AC005042.1 AC006499.9 AC008622.1 AC009121.1 AC011380.1 AC012363.1 AC016734.1 AC018902.1 AC022210.1 AC026449.1 AC055866.1 AC063956.1 AC063956.2 AC069499.1 AC073130.2 AC104581.1 AC105009.1 AL138751.1 AL158839.1 AL162426.1 AL356135.1
AP001888.1 CH17-184J24.2 CH17-184J24.3 CH17-184J24.4 CH17-220P3.1 CH17-220P3.2 CH17-220P3.3 CR759815.1 CR847794.1 CT476828.15 CT476828.7 CT476828.8 GU182339.6 GU182343.5 GU182351.11 GU182354.3 GU182354.5 GU182358.3 IGHD1-1 IGHD1-14 IGHD1-20 IGHD1-26 IGHD1-7 IGHD1OR15-1A IGHD1OR15-1B
IGHD2-21 IGHD4-11 IGHD4-17 IGHD4-23 IGHD4-4 IGHD4OR15-4A IGHD4OR15-4B IGHD5-12 IGHD5-18 IGHD5-24 IGHD5-5 IGHD5OR15-5A IGHD5OR15-5B IGHD6-13 IGHD6-19 IGHD6-25 IGHD6-6 IGHD7-27 IGHV1OR16-2 IGHVIII-22-2 REXO1L10P RP1-66C13.2 RP11-145M9.2 RP11-147B8.3 RP11-157B13.10

Transcription factor: ZNF70 (zinc finger protein 70)
